Organism: Homo sapiens
Source: Enrichr library PFOCR Pathways 2023
Set type: genes read from a pathway figure of a published paper
Resource: https://pfocr.wikipathways.org/

Genes (21):
- RIPK2 (receptor interacting serine/threonine kinase 2)
- JUND (JunD proto-oncogene, AP-1 transcription factor subunit)
- VEGFA (vascular endothelial growth factor A)
- TRAF3IP2 (TRAF3 interacting protein 2)
- APP (amyloid beta precursor protein)
- TRAF2 (TNF receptor associated factor 2)
- PLAUR (plasminogen activator, urokinase receptor)
- IRF1 (interferon regulatory factor 1)
- NR1D1 (nuclear receptor subfamily 1 group D member 1)
- TRAF6 (TNF receptor associated factor 6)
- SERPINE1 (serpin family E member 1)
- CYCS (cytochrome c, somatic)
- AHR (aryl hydrocarbon receptor)
- BMPR1B (bone morphogenetic protein receptor type 1B)
- SOCS1 (suppressor of cytokine signaling 1)
- TNFRSF10B (TNF receptor superfamily member 10b)
- KLF4 (KLF transcription factor 4)
- ATF4 (activating transcription factor 4)
- EGR2 (early growth response 2)
- BIRC3 (baculoviral IAP repeat containing 3)
- SLC1A3 (solute carrier family 1 member 3)

Gene set: PMC3594312 F5
Study: PMC3594312
